Relations of Homo sapiens ASTL in curated interaction databases, through Pathway Commons

ASTL interacts with AMD1 (BioGRID) [PMID 26186194]; CYSRT1 (IntAct/BioGRID) [PMID 32296183]; HSPA5 (BioGRID) [PMID 26186194, 33961781]; HSPD1 (BioGRID) [PMID 33961781]; JMJD8 (IntAct/BioGRID) [PMID 26186194, 28514442, 33961781]; MAPK4 (BioGRID) [PMID 33961781]; TUBB1 (IntAct/BioGRID) [PMID 26186194, 28514442, 33961781]; VHL (IntAct/BioGRID) [PMID 26186194, 28514442, 33961781].